Organism: Homo sapiens
Source: Enrichr library GWAS Catalog 2025
Set type: genes mapped to variants associated with a trait
Resource: https://www.ebi.ac.uk/gwas

Genes (22):
- SATB1 (SATB homeobox 1)
- DUSP16 (dual specificity phosphatase 16)
- MTCL1 (microtubule crosslinking factor 1)
- CREBL2 (cAMP responsive element binding protein like 2)
- LMO1 (LIM domain only 1)
- CNTLN (centlein)
- PITPNM3 (PITPNM family member 3)
- CYP19A1 (cytochrome P450 family 19 subfamily A member 1)
- PRAG1 (PEAK1 related, kinase-activating pseudokinase 1)
- DACH1 (dachshund family transcription factor 1)
- NDUFV2 (NADH:ubiquinone oxidoreductase core subunit V2)
- CETP (cholesteryl ester transfer protein)
- HFM1 (helicase for meiosis 1)
- ADGRL2 (adhesion G protein-coupled receptor L2)
- STK33 (serine/threonine kinase 33)
- CDC7 (cell division cycle 7)
- TIPE3 (TNF alpha induced protein 8 like 3)
- BNC2 (basonuclin zinc finger protein 2)
- WWOX (WW domain containing oxidoreductase)
- HIBADH (3-hydroxyisobutyrate dehydrogenase)
- AP4E1 (adaptor related protein complex 4 subunit epsilon 1)
- MAF (MAF bZIP transcription factor)

Set: RESPONSE TO FENOFIBRATE (HDL LEVELS)
